Organism: Schizosaccharomyces pombe
Source: PomBase single-locus phenotype annotations

Genes whose perturbation gives this phenotype (3):
- any1 (arrestin-related substrate adaptor Any1): can1-1 (amino_acid_mutation, Not assayed or wild type, cell growth assay) PMID:36626373
- cta4 (P-type calcium transport ATPase Cta4): cta4delta (deletion, microscopy) PMID:22132152
- pkd2 (plasma membrane TRP-like calcium ion channel Pkd2): pkd2+ (wild_type, Knockdown, microscopy) PMID:19543678

Phenotype: protein mislocalized to Golgi apparatus
A cell phenotype observed in the vegetative growth phase of the life cycle in which a protein that is not normally found in the Golgi apparatus is observed there.
Identifier: FYPO:0002714
Synonyms: ectopic protein localization to Golgi apparatus; protein mislocalised to Golgi apparatus; protein mislocalised to Golgi apparatus during vegetative growth; protein mislocalized to Golgi apparatus during vegetative growth
Parent terms: is a protein mislocalized to cytoplasm during vegetative growth
